Organism: Drosophila melanogaster
Source: GTRD 18.06
Method: at least one ChIP-seq meta-cluster of the factor in the promoter, -1000 to +100 bp from the transcription start site

Bound genes (906):
ths, CG3625, mRpS18B, snoRNA:MeU6-A47, Sgs7, snoRNA:Me28S-A2634b, bi, Atpalpha, Sk2, Rab23, trh, CG32276, CG14562, Mef2, CG2811, NaPi-T, CG17327, CG3036, CG8564, Sec15, CG12321, s-cup, CG17917, msn, dnc,
SCaMC, Las, opa, mRRF1, vri, Mpc1, BuGZ, dan, sif, mir-1008, lncRNA:CR45478, CG1161, CG13999, dmrt99B, sncRNA:838, TAF1C-like, atlas, CG2921, tai, RhoGAP93B, CG43326, asRNA:CR45479, Wnt4, Cph, eEF1alpha1,
lncRNA:CR44034, PAN3, lncRNA:CR44470, CG1307, alpha-Est8, nebu, lncRNA:CR44471, Atet, CG3104, MFS10, ctp, CG15765, amn, CtsL4, Hyls1, aru, Akt, U3-55K, CG11159, lncRNA:CR44867, CG34290, snoRNA:Psi18S-1377c, lncRNA:CR43963, lncRNA:CR46085, lncRNA:CR46006,
Lint-O, Col4a1, CG6688, lncRNA:CR44951, M1BP, CG6333, CG7394, Gnpat, CG6144, Wwox, CG17778, Smr, Elovl7, Ten-a, p38b, Dpit47, CG14568, CG8586, Prosalpha4T1, l(3)neo38, Dscam1, asRNA:CR44293, CG7990, Phae2, CG2841,
pad, kek2, CG34325, Kua, CG42724, CR45716, lncRNA:CR45641, asRNA:CR45924, msps, HisRS, RpS5a, Apoltp, Glut4EF, snoRNA:Me18S-A1374, lncRNA:CR44678, NK7.1, CG12170, CG4733, lncRNA:CR45559, CG32537, CG3191, CG31650, sbb, CG6023, M7BP,
CG31898, Lpt, cnc, Rm62, Prosbeta4, CG11779, Dph3, Epac, Hipk, Hr3, Pus7, CG17896, CG11349, dpr6, Tet, ph-d, CG16800, Pcyt1, Ccp84Ad, haf, Bx, Ublcp1, Trissin, Uhg7, lncRNA:CR45352,
shn, Hmt4-20, Obp84a, phyl, Fas3, SoxN, mfr, AGO1, Fife, CG44001, CG32176, Dp, CG2991, CG7497, nanos, NaCP60E, CG33995, Gar1, tup, cag, CG10353, CG5001, LSm1, CG45218, CG9067,
Ir48c, Kpc2, Adss, Osi17, CG32280, Wdr62, mir-14, CG8132, Abd-B, chb, MRP, snoRNA:Edc3-a, CG3097, Tpst, CG33109, srl, snoRNA:Psi28S-2626, Rgk2, lncRNA:CR45503, Obp28a, CG31909, CG5815, CR10102, Mesh1, Gyc88E,
ap, CG43844, Obp83g, scaf, ptc, lncRNA:CR45204, lncRNA:CR45030, RIC-3, Kmn2, CG16974, CG9205, CG17124, gd, gsb-n, Psi, spz, Atg16, trol, CG42331, FBgn0261381, IP3K2, sncRNA:359, papi, CG8765, Cngl,
RPA1, CR46027, CG8478, CG4461, Arf1, CG15120, Ae2, conv, mir-11, lncRNA:CR44299, CG1764, trio, flap, al, KCNQ, CG30484, plu, Psa, CG33514, cno, Got2, RhoGAP100F, TRAM, Adck5, asRNA:CR45342,
CG6225, CG16756, CG3803, CG12910, sim, CG1622, CR32745, CG2059, ems, CG10543, larp, CG12849, CG17233, mir-9376, CG6847, TwdlL, rhea, CG31523, stumps, ave, CtsB, lncRNA:CR45824, CG6567, SP1173, CG8097,
FBgn0028336, CG6136, svp, lncRNA:CR44273, CG13000, Pif1B, Eip63E, Rhau, GCC88, dve, elB, mir-190, mal, Iru, Mnr, glob1, CG12608, coil, Vps8, Nost, mamo, CG13996, CG32085, RpL7, Kdm5,
SC35, lncRNA:CR44209, kcc, mir-9377, CG3829, Lim3, FBgn0263039, lncRNA:CR45221, CG6583, Max, CG34176, asRNA:CR44866, lawc, Bre1, Cht6, Cmpk, CG11596, CG15117, sing, Dyro, Asph, CG13063, CG4069, CG12290, pasha,
snoRNA:Psi18S-996, Acf, CG34316, lncRNA:CR45609, CG31473, CG12081, CG30089, lncRNA:CR44366, numb, CG17362, CG11409, CG10918, Pfrx, ckn, CG1354, aop, Chchd2, mir-4986, Wnt5, mEFTs, Pif1A, ND-MNLL, CG9932, pasi1, lncRNA:CR44914,
raskol, cindr, CG14610, CG31223, kairos, CG18467, CG9222, vimar, CG43736, sncRNA:128, HmgZ, lncRNA:CR43607, Ptp99A, Ripalpha, RhoGAP16F, tnc, CG9008, CG14829, Fsn, H2.0, Stacl, CG32679, rk, Cyp9f2, Ype,
E2f1, Tm1, CG15201, CG12106, CG13998, CG1628, Dp1, CG42675, CG14005, Nepl17, Lrr47, FBgn0285962, lov, CG15422, Gug, Hr38, Vav, Rtel1, asRNA:CR44115, Octbeta2R, side-VI, CG14907, lncRNA:CR45347, CG14100, twr,
CG15198, Oseg2, crol, Tpc1, FBgn0261353, Odc1, B4, l(2)37Cd, salr, nmo, stwl, chif, CG43116, Cht7, lncRNA:CR45564, CG10713, INPP5E, PTP-ER, Ravus, brv2, asRNA:CR44960, lncRNA:CR44733, CG45081, Np, FBgn0026370,
MESR4, Cpr, Teh2, CG8298, PGRP-SC2, CG13516, CG14339, Pez, Rbsn-5, CG46311, trv, gogo, CG43725, nord, CG7781, Tsp42Ed, Poxm, Fbxl7, lncRNA:CR43411, I-t, CG2021, moody, CG6051, CG17660, ttk,
HINT1, tweek, CG9164, CG1271, apt, Hk, lncRNA:CR44032, CG34117, CG7737, asRNA:CR45142, Pbp95, CG31546, snoRNA:Psi18S-1377a, Hibch, bru3, Fatp1, AANATL5, Drat, tRNA:Pro-CGG-2-2, Teh1, Actn, Vha68-2, C15, jb, CG11658,
unc-104, lark, Cipc, CG15022, CG33155, lncRNA:CR44904, Trp1, Nedd4, kay, CG13228, TfIIFbeta, TBC1D23, CG5757, CG43066, CG31636, CG5776, Gorab, lncRNA:CR31840, pk, Art8, CG6106, IPIP, grn, Antp, lncRNA:CR44641,
Cp16, tRNA:Pro-TGG-1-1, Tsp42Ee, CG30156, CG6574, sty, Moe, Rh7, asRNA:CR45185, CG31064, mir-4973, pcx, CG17191, CG5455, Sik2, so, aPKC, Lamtor3, CG9331, bug, tara, Daao2, Tfb1, Slh, Rs1,
CG42795, CG3919, CG34404, C3G, CG10098, asRNA:CR45663, RalGPS, Dnz1, RagC-D, IntS6, CG6983, Dop1R2, lncRNA:CR44868, AGBE, ArgRS-m, SiaT, CG17328, CG46321, Trf2, Gem4b, CG11555, CG6426, snoRNA:Psi18S-1377d, SNF4Agamma, lncRNA:CR42874,
kdn, ct, CG9782, lncRNA:CR43650, REPTOR-BP, CG32313, CG43102, CG5033, oc, mir-4941, CG43351, VhaM9.7-a, Sfxn1-3, CG14817, cid, CG33268, Adck1, CG17219, dsf, Irbp, Gr85a, Dll, CG3700, gce, PolrMT,
lncRNA:CR43704, chrb, Mp, lncRNA:CR44567, Pect, CG42302, PKD, Octbeta1R, Rh5, r2d2, Mis12, Nuak, Oatp74D, botv, rno, snoRNA:Psi28S-2444, rngo, Stam, CG33144, CG4511, Bub1, Pdk1, CG18766, CG18135, shakB,
CG8908, GramD1B, E(spl)mdelta-HLH, lncRNA:CR45805, FeCH, CG45089, CG13449, CG13339, RpL41, Srp19, Polr3I, CG14237, rsh, scaRNA:MeU2-48, CG13531, GstD9, CG42537, CG7745, Not1, Exn, Myo31DF, lncRNA:CR45911, DopEcR, how, CG18428,
snoRNA:Me28S-A2634c, Shawn, CG17593, Jon66Cii, CG7246, CG44194, per, sdt, otp, lncRNA:CR44320, atl, lola, IA-2, CG8379, a10, eff, inaE, Cap-H2, asRNA:CR46263, RfC38, Naa30A, emp, bsh, Flad1, tRNA:Gly-GCC-1-1,
Tim17a2, CG13359, FBgn0052226, Oda, CG33278, Smyd4-1, Cip4, spn-B, CG31445, MESK2, esn, CG5554, mRpL53, CG8839, CG11085, CG14073, lncRNA:CR44912, CG10433, RpL36A, foxo, mtd, ush, CG44286, CG31974, NdufA3,
lncRNA:CR43969, Pde11, asRNA:CR45621, CG5276, IFT52, Arp53D, spag, Dic1, tRNA:Trp-CCA-1-1, boi, lncRNA:CR44444, SH3PX1, CG1750, tant, meso18E, mir-4946, porin, peng, CG4496, Gbeta76C, Afti, CG13223, mam, CG7747, mir-4955,
CG4615, Lim1, ced-6, shu, lncRNA:CR44178, CG6701, mir-13b-2, Men-b, Mip, bowl, snoRNA:Me28S-A2634a, CG1640, Gtpx, NC2beta, Xrcc2, CG1637, Acat2, ATPsyngamma, pst, Mst98Cb, PIG-V, CG2540, I-2, CG8673, CG42336,
CG13056, tou, CG2145, eg, Dic3, asRNA:CR45874, CrebB, wds, bnl, CG34347, CG4020, pita, CG33107, Klp98A, lncRNA:CR45358, dlg1, CG10508, CG30187, CG15172, CG6891, cerv, mgl, Calx, CG33253, CG9062,
lncRNA:CR43423, Vmat, metro, gammaTub37C, qtc, CG10512, asRNA:CR45341, Ggt-1, Mccc1, mthl7, twz, NimB5, Doc1, asRNA:CR45623, kuz, sol, glo, CG1677, Lnpk, Ude, mTTF, CG2162, CG6749, Nup358, Ntan1,
Arf6, CG17816, Alh, CG8155, Rab3, jet, shd, Mmp1, twit, FBgn0036660, Mlf, CG32024, fbl, Gpo1, snoRNA:Psi18S-1377b, lncRNA:CR43651, DUBAI, mir-4978, dsd, mod, CG13579, Sh, tty, Pino, CG14892,
CG13743, CG44325, Mkp3, SkpA, CG4660, lncRNA:CR45517, lncRNA:CR31781, Tusp, Ald1, Ptx1, RpS3, lncRNA:CR44898, CG14408, tRNA:Asp-GTC-1-8, dpa, ltl, FANCI, asRNA:CR43933, Nin, dup, CG34215, Nct, CG5011, CG9705, CG15445,
dpp, ssx, CG2614, FBgn0284250, regucalcin, CG10055, E5, stj, CG44000, mir-8, CG5112, CG6928, Saf-B, stau, Art3, cort, CG6006, lncRNA:CR44392, Kdm2, wg, CG11362, Zdhhc8, Top1, sd, pico,
Ziz, Sas-4, snoRNA:nop5-x16-a, ana, lncRNA:CR44826, CG34223, primo-1, rib, CG31221, lncRNA:CR43604, Sec10, CG5098, CG2975, Coa7, pros, CG14963, CG13894, asRNA:CR45969, mRpS10, lncRNA:CR44225, Ip6k, Tmem63, Liprin-gamma, meep, lncRNA:CR42755,
RhoGEF3, CRAT, Pdf, CG13022, Tmem18, hpo, CG14326, CG13042, MsR1, ND-ASHI, CG17549, Nrx-1, Vps60, CG5880, nxf4, asRNA:CR11538, CR33222, Rdh, Polr1D, CG11594, CG31743, Fkbp14, Shab, didum, Sec63,
RapGAP1, CG34384, PolA2, jvl, SK, bwa

Factor: exd (extradenticle)
